Organism: Homo sapiens
Source: Harmonizome dataset HMDB Metabolites of Enzymes
Set type: metabolite
Association: protein-metabolite associations by manual literature curation
Measurement: association by literature curation

Genes (34):
- APOA1 (apolipoprotein A1)
- APOA4 (apolipoprotein A4)
- APOA5 (apolipoprotein A5)
- APOB (apolipoprotein B)
- APOC3 (apolipoprotein C3)
- APOE (apolipoprotein E)
- CD36 (CD36 molecule (CD36 blood group))
- CEL (carboxyl ester lipase)
- CES1 (carboxylesterase 1)
- CETP (cholesteryl ester transfer protein)
- CPT1A (carnitine palmitoyltransferase 1A)
- CPT1B (carnitine palmitoyltransferase 1B)
- CPT2 (carnitine palmitoyltransferase 2)
- DGAT1 (diacylglycerol O-acyltransferase 1)
- DGAT2 (diacylglycerol O-acyltransferase 2)
- LIPA (lipase A, lysosomal acid type)
- LIPC (lipase C, hepatic type)
- LIPE (lipase E, hormone sensitive type)
- LIPF (lipase F, gastric type)
- LIPG (lipase G, endothelial type)
- LPL (lipoprotein lipase)
- MGLL (monoglyceride lipase)
- MOGAT1 (monoacylglycerol O-acyltransferase 1)
- MOGAT2 (monoacylglycerol O-acyltransferase 2)
- MOGAT3 (monoacylglycerol O-acyltransferase 3)
- MTTP (microsomal triglyceride transfer protein)
- P4HB (prolyl 4-hydroxylase subunit beta)
- PLB1 (phospholipase B1)
- PNLIP (pancreatic lipase)
- PNLIPRP1 (pancreatic lipase related protein 1)
- PNLIPRP2 (pancreatic lipase related protein 2 (gene/pseudogene))
- PNPLA3 (patatin like domain 3, 1-acylglycerol-3-phosphate O-acyltransferase)
- PNPLA4 (patatin like domain 4, phospholipase and triacylglycerol lipase)
- SLC27A1 (solute carrier family 27 member 1)

Set: TG(15:0/22:5(4Z,7Z,10Z,13Z,16Z)/18:3(9Z,12Z,15Z))
Link: http://www.hmdb.ca/metabolites/HMDB43620
